Organism: Homo sapiens
Source: Harmonizome dataset COSMIC Cell Line Gene CNV Profiles
Set type: cell line
Association: gene-cell line associations by copy number variation of gene across cell lines
Measurement: copy number variation by microarray

High copy number (3):
- RAB10 (RAB10, member RAS oncogene family)
- CDCA7L (cell division cycle associated 7 like)
- DNAH11 (dynein axonemal heavy chain 11)

Gene list: 639-V
disease: carcinoma, transitional cell (Cell Line Ontology, CLO_0001448)
